# neuropeptide Y receptor activity (GO:0004983)

Organism: Homo sapiens
Source: miEAA, GO Annotations indirect mature

microRNAs (3):
hsa-miR-302f, hsa-miR-335-5p, hsa-miR-4803
